# PLCE1

Organism: Homo sapiens
Source: miEAA, miRTarBase mature

microRNAs (70):
hsa-miR-7851-3p, hsa-miR-4653-3p, hsa-miR-485-5p, hsa-miR-3689d, hsa-miR-544b, hsa-miR-6883-5p, hsa-miR-5582-5p, hsa-miR-490-3p, hsa-miR-4438, hsa-miR-3614-5p, hsa-miR-3929, hsa-miR-6851-5p, hsa-miR-377-5p, hsa-miR-3689a-3p, hsa-miR-3611, hsa-miR-6807-5p, hsa-miR-215-5p, hsa-miR-2467-5p, hsa-miR-3188, hsa-miR-324-3p, hsa-miR-940, hsa-miR-6768-5p, hsa-miR-7160-5p, hsa-miR-4722-5p, hsa-miR-6799-5p,
hsa-miR-1273h-5p, hsa-miR-4728-5p, hsa-miR-1200, hsa-miR-8485, hsa-miR-584-3p, hsa-miR-7847-3p, hsa-miR-4324, hsa-miR-5000-5p, hsa-miR-4493, hsa-miR-605-3p, hsa-miR-3689c, hsa-miR-18a-3p, hsa-miR-6880-5p, hsa-miR-6884-5p, hsa-miR-6086, hsa-miR-6715b-5p, hsa-miR-4307, hsa-miR-4478, hsa-miR-4277, hsa-miR-6779-5p, hsa-miR-4789-3p, hsa-miR-149-3p, hsa-miR-1913, hsa-miR-6785-5p, hsa-miR-6893-5p,
hsa-miR-6126, hsa-miR-6500-3p, hsa-miR-7106-5p, hsa-miR-192-5p, hsa-miR-4269, hsa-miR-335-5p, hsa-miR-4768-3p, hsa-miR-34b-3p, hsa-miR-328-3p, hsa-miR-3192-5p, hsa-miR-1827, hsa-miR-6134, hsa-miR-3689b-3p, hsa-miR-6808-5p, hsa-miR-4649-3p, hsa-miR-145-3p, hsa-miR-30b-3p, hsa-miR-6780a-5p, hsa-miR-3975, hsa-miR-665
